bladder neck obstruction
Caenorhabditis elegans, Alliance of Genome Resources disease annotations

Blocked urine flow through the bladder neck, the narrow internal urethral opening at the base of the URINARY BLADDER. Narrowing or strictures of the URETHRA can be congenital or acquired. It is often observed in males with enlarged PROSTATE glands.

Identifier: DOID:13948
Synonyms: Bladder Outlet Obstruction; obstruction of bladder neck or vesicourethral orifice; urinary bladder neck obstruction
Parent terms: is a urethral obstruction; is a bladder disease; is a urinary tract obstruction
Evidence codes: IEA electronic annotation

Associated genes (8):
- cyp-29A4 (Cytochrome P450): implicated via orthology, IEA based on CYP19A1 (Hsa)
- dop-4 (Dopamine receptor 4): implicated via orthology, IEA based on Adra1a (Rno)
- hif-1 (Hypoxia-inducible factor 1;PAS domain-containing protein): marker via orthology, IEA based on Hif1a (Rno)
- ser-1 (G-protein coupled receptors family 1 profile domain-containing protein): marker via orthology, IEA based on Htr2a (Rno)
- ser-5 (G-protein coupled receptors family 1 profile domain-containing protein): implicated via orthology, IEA based on Adra1a (Rno)
- sod-2 (Superoxide dismutase): marker via orthology, IEA based on Sod2 (Rno)
- sod-3 (Superoxide dismutase): marker via orthology, IEA based on Sod2 (Rno)
- zmp-6 (Peptidase metallopeptidase domain-containing protein): marker via orthology, IEA based on Mmp7 (Rno)
